gluconeogenesis
Dictyostelium discoideum, Gene Ontology annotations

The formation of glucose from noncarbohydrate precursors, such as pyruvate, amino acids and glycerol.

Identifier: GO:0006094
Synonyms: glucose biosynthesis; glucose biosynthetic process
Parent terms: is a glucose metabolic process; is a hexose biosynthetic process
Aspect: biological process
Evidence codes: IBA biological aspect of ancestor; IEA electronic annotation; ISS sequence or structural similarity

Genes annotated directly (7):
- DDB_G0287723 (hypothetical protein): involved in, IBA
- fbp (D-fructose-1,6-bisphosphate 1-phosphohydrolase): acts upstream of or within, ISS PMID:15003488 | involved in, IBA; IEA
- gpdA (NAD+-dependent glyceraldehyde phosphate dehydrogenase): acts upstream of or within, ISS
- gpmA (phosphoglycerate mutase): acts upstream of or within, ISS
- pgkA (calmodulin-binding protein): acts upstream of or within, ISS PMID:15363631 | involved in, IBA
- sds (L-serine ammonia-lyase): involved in, IEA
- tpiA (triose phosphate isomerase): involved in, IBA; IEA

Genes annotated directly: involved in, IEA; IBA (4):
- pckA (phosphoenolpyruvate carboxykinase)
- DDB_G0271904 (phosphoenolpyruvate carboxykinase)
- DDB_G0290857 (hypothetical protein)
- gpi (glucose-6-phosphate isomerase)
